# visceral heterotaxy 8

Organism: Mus musculus
Source: Alliance of Genome Resources disease annotations
Evidence codes: IEA electronic annotation

A visceral heterotaxy that is characterized by visceral situs inversus associated with complex congenital heart malformations caused by defects in the normal left-right asymmetric positioning of internal organs and that has material basis in homozygous or compound heterozygous mutation in the PKD1L1 gene on chromosome 7p12.

Associated genes (1):
- Pkd1l1 (polycystic kidney disease 1 like 1): implicated via orthology, IEA based on PKD1L1 (Hsa)

Identifier: DOID:0051022
Synonyms: HTX8; Visceral Heterotaxy 8, Autosomal
Parent terms: is a autosomal recessive disease; is a Visceroatrial Heterotaxy, Autosomal Recessive
